Organism: Rattus norvegicus
Source: Alliance of Genome Resources disease annotations
Evidence codes: IEA electronic annotation

Associated genes (23):
- Gba1 (glucosylceramidase beta 1): implicated via orthology, IEA based on GBA1 (Hsa), Gba1b (Dme)
- Chrna4 (cholinergic receptor nicotinic alpha 4 subunit): marker via orthology, IEA based on CHRNA4 (Hsa)
- Chrna7 (cholinergic receptor nicotinic alpha 7 subunit): marker via orthology, IEA based on CHRNA7 (Hsa)
- Sncg (synuclein, gamma): marker via orthology, IEA based on SNCG (Hsa)
- Tardbp (TAR DNA binding protein): marker via orthology, IEA based on TARDBP (Hsa)
- Ccr1 (C-C motif chemokine receptor 1): marker via orthology, IEA based on CCR1 (Hsa)
- Snca (synuclein alpha): implicated via orthology, IEA based on SNCA (Hsa)
- Map2 (microtubule-associated protein 2): marker via orthology, IEA based on MAP2 (Hsa)
- Elk1 (ETS transcription factor ELK1): marker via orthology, IEA based on ELK1 (Hsa)
- Ngfr (nerve growth factor receptor): marker via orthology, IEA based on NGFR (Hsa)
- Prkn (parkin RBR E3 ubiquitin protein ligase): marker via orthology, IEA based on PRKN (Hsa)
- Apoe (apolipoprotein E): marker via orthology, IEA based on APOE (Hsa)
- Klk6 (kallikrein related-peptidase 6): implicated via orthology, IEA based on KLK6 (Hsa)
- Ccr1l1 (chemokine (C-C motif) receptor 1-like 1): marker via orthology, IEA based on CCR1 (Hsa)
- Igf1r (insulin-like growth factor 1 receptor): marker via orthology, IEA based on IGF1R (Hsa)
- Nos2 (nitric oxide synthase 2): implicated via orthology, IEA based on NOS2 (Hsa)
- Pcna (proliferating cell nuclear antigen): marker via orthology, IEA based on PCNA (Hsa)
- Sncb (synuclein, beta): implicated via orthology, IEA based on SNCB (Hsa)
- Igf2 (insulin-like growth factor 2): marker via orthology, IEA based on IGF2 (Hsa)
- Gpr37 (G protein-coupled receptor 37): marker via orthology, IEA based on GPR37 (Hsa)
- Anxa5 (annexin A5): marker via orthology, IEA based on ANXA5 (Hsa)
- Nefl (neurofilament light chain): marker via orthology, IEA based on NEFL (Hsa)
- Septin4 (septin 4): marker via orthology, IEA based on SEPTIN4 (Hsa)

Disease: Lewy body dementia
A dementia that is characterized by the development of abnormal proteinaceous (alpha-synuclein) cytoplasmic inclusions, called Lewy bodies, throughout the brain that results in progressive decline in mental abilities that has material basis in accumulation of alpha-synuclein, SCNA, (protein). The causal mutation might be in SCNA or SCNB or some other gene(s) but the end result is always accumulation of SCNA in Lewy bodies.
Identifier: DOID:12217
Synonyms: cortical Lewy body disease; dementia with Lewy bodies; diffuse Lewy body disease; DLB; Lewy body disease; Lewy body type senile dementia
Parent terms: is a Parkinsonism; is a dementia
Child terms with annotated genes: Parkinson's disease 4 (1)
